Organism: Homo sapiens
Source: Enrichr library Epigenomics Roadmap HM ChIP-seq
Set type: genes marked by a histone modification in a cell type, from ChIP-seq
Resource: http://www.roadmapepigenomics.org/

Genes (101):
AGER, HOXA3, MIR328, CBY3, MORN3, MIR302B, FERMT3, OGG1, DNLZ, MIR1231, MIR18B, SNHG9, TAS2R36, EEF1G, MIR431, ANKMY1, ZNF90, ZNF708, TAS2R31, KCNJ14, TAS2R33, EIF4A1, OSM, AKNA, ZNF726,
MIR223, GNB3, ANAPC2, MIR181B2, KBTBD4, ZNF728, MIR186, ANKRD13D, PRAF2, POLR2C, GPR146, MIR671, TMOD4, VAMP5, TAS2R19, PFDN5, MIR421, KCNK7, SSNA1, SURF6, MIR363, TAS2R43, TAS2R4, FAR2, MIR302C,
MIR374B, SNORD32A, DNAJB7, IL18BP, SETD1A, SCAMP3, USP21, EGFL7, MIR19B2, TSSK4, MIR374C, TAS2R50, MIR433, ZNF490, RPS15A, ITPRIP, JMJD7-PLA2G4B, MIR20B, DDAH2, ZNF117, ZNF609, JMJD8, STAB1, MGAT5, PLA2G4B,
CNTRL, SLC50A1, TAS2R46, LTB4R2, TAF10, ZNF716, TAS2R20, MTA2, ZNF718, ZNF732, TAS2R30, MRPL24, OR2W3, KCNV2, MIR26B, TAS2R45, R3HDM2, NDUFS3, GNG3, PRKD3, KDM6B, ABHD16B, ZNF595, MIR92A2, OR10AD1,
LAT

Set: H3K36me3 CD34 Cultured Cells
